GO term: sperm plasma membrane
Species: Gallus gallus
Database: Gene Ontology annotations
Description: A plasma membrane that is part of a sperm cell.
Identifier: GO:0097524
Parent terms: is a plasma membrane
Child terms with annotated genes: sperm head plasma membrane (5)
Aspect: cellular component
Evidence codes: IBA biological aspect of ancestor; IEA electronic annotation

Genes annotated directly (1):
- ABHD2 (abhydrolase domain containing 2): is active in, IBA | located in, IEA

Further genes annotated to more specific terms (5):
A0A8V1A4K2, ADAM20L, ADAM20, RHO, OPN4
